intracellular monoatomic ion homeostasis
Aspergillus nidulans FGSC A4, Gene Ontology annotations

A homeostatic process involved in the maintenance of a steady state level of monoatomic ions within a cell. Monatomic ions (also called simple ions) are ions consisting of exactly one atom.

Identifier: GO:0006873
Synonyms: cellular monoatomic ion homeostasis
Parent terms: is a monoatomic ion homeostasis; is a intracellular chemical homeostasis
Child terms with annotated genes: intracellular monoatomic cation homeostasis (109)
Aspect: biological process
Evidence codes: IEA electronic annotation

Genes annotated directly (2):
- bimG: involved in, IEA
- cnaB (calcineurin regulatory subunit B): involved in, IEA

Further genes annotated to more specific terms (109):
pmcC, ANIA_04655, ANIA_10367, sidC, ANIA_08864, ANIA_07662, ANIA_11138, ace1, ANIA_10250, ANIA_05856, ANIA_03686, ANIA_04131, ANIA_10876, ANIA_04842, ANIA_01973, ANIA_01795, atm1, ANIA_05187, sod2, mirB, ANIA_07173, ANIA_03231, ANIA_02056, pmcB, ANIA_08791,
ANIA_05049, ANIA_07518, ANIA_08029, ANIA_06531, ANIA_03122, sidA, sodA, ANIA_01920, yvc1, ANIA_05529, ANIA_05633, ANIA_07603, ANIA_03681, ANIA_05347, ANIA_10804, ANIA_06986, ANIA_04932, ANIA_00773, ANIA_07510, ANIA_03837, ANIA_05821, mac1, hapX, ANIA_05743, ANIA_02827,
ANIA_06642, ANIA_01628, ANIA_07250, ANIA_00318, ANIA_04235, ANIA_09023, ANIA_05088, ANIA_10982, ANIA_00110, ANIA_10155, pmr1, mirA, ANIA_07011, ANIA_03223, ANIA_10630, ANIA_05583, ANIA_06400, ANIA_05035, ANIA_05606, ANIA_10893, ANIA_06232, ANIA_01076, ANIA_05636, ANIA_04266, ANIA_04990,
ANIA_04859, ANIA_07981, pmcA, mirC, ANIA_07567, ANIA_06940, ANIA_04906, ANIA_04766, ANIA_02508, ANIA_08710, ANIA_06107, ANIA_08499, ANIA_08197, catA, ANIA_05132, ANIA_03208, ANIA_01924, ANIA_05151, ANIA_06053, ANIA_03168, ANIA_10136, ANIA_07571, sreA, ANIA_01211, ANIA_02943,
ANIA_07673, ANIA_01986, ANIA_00471, ANIA_08830, sit1, ANIA_02288, ANIA_04814, skpA, ANIA_05083
